iModulon: SG_3 iModulon
Species: Staphylococcus aureus USA300
Database: iModulonDB, dataset staph_precise165
Function: Single gene
Category: single_gene
Method: independent component analysis of an RNA expression compendium
Expression variance explained: 2.39%

Member genes:
- USA300HOU_RS14895: hypothetical protein
- ccrA (USA300HOU_RS00200): recombinase RecA [Replication, recombination and repair]
- USA300HOU_RS00230: MBL fold metallo-hydrolase
- ccU (USA300HOU_RS00285): hypothetical protein [Function unknown]
- USA300HOU_RS00300: IS3 family transposase
- arcA (USA300HOU_RS00325): arginine deiminase [Amino acid transport and metabolism]
- USA300HOU_RS00405: hypothetical protein
- spns1 (USA300HOU_RS00470): MFS transporter [Carbohydrate transport and metabolism]
- capB (USA300HOU_RS00805): capsular polysaccharide biosynthesis protein Cap5B [Cell cycle control, cell division, chromosome partitioning]
- USA300HOU_RS01025: hypothetical protein
- USA300HOU_RS01430: transposase
- USA300HOU_RS15010: hypothetical protein
- USA300HOU_RS03145: hypothetical protein
- USA300HOU_RS03220: hypothetical protein
- mnhc2 (USA300HOU_RS03390): cation:proton antiporter [Inorganic ion transport and metabolism]
- USA300HOU_RS04325: hypothetical protein
- oppB (USA300HOU_RS04930): peptide ABC transporter permease [Inorganic ion transport and metabolism]
- USA300HOU_RS06620: hypothetical protein
- USA300HOU_RS06805: hypothetical protein
- USA300HOU_RS15290: transposase [Replication, recombination and repair]
- USA300HOU_RS07230: hypothetical protein
- USA300HOU_RS07235: IS200/IS605 family transposase [Replication, recombination and repair]
- USA300HOU_RS07565: hypothetical protein
- USA300HOU_RS08215: hypothetical protein
- USA300HOU_RS09150: hypothetical protein
- sigS (USA300HOU_RS09435): RNA polymerase sigma factor SigS [Transcription]
- sigS (USA300HOU_RS09440): competence protein ComK [Transcription]
- USA300HOU_RS09595: hypothetical protein
- USA300HOU_RS09665: hypothetical protein
- USA300HOU_RS15390: hypothetical protein
- USA300HOU_RS15795
- USA300HOU_RS10120: hypothetical protein
- USA300HOU_RS10405: hypothetical protein
- USA300HOU_RS10445: hypothetical protein [Function unknown]
- USA300HOU_RS10815: hypothetical protein
- USA300HOU_RS10980: hypothetical protein
- USA300HOU_RS11055: hypothetical protein
- kdpC (USA300HOU_RS11205): potassium-transporting ATPase subunit C [Inorganic ion transport and metabolism]
- USA300HOU_RS11220: potassium-transporting ATPase subunit F
- USA300HOU_RS11280: hypothetical protein
- USA300HOU_RS11285: hypothetical protein
- USA300HOU_RS11790: hypothetical protein
- USA300HOU_RS15505: IS5/IS1182 family transposase
- USA300HOU_RS11910: hypothetical protein
- USA300HOU_RS12200: hypothetical protein
- USA300HOU_RS12215: hypothetical protein
- USA300HOU_RS12270: hypothetical protein
- USA300HOU_RS12760: membrane protein [Function unknown]
- USA300HOU_RS15570: hypothetical protein
- USA300HOU_RS15835
- USA300HOU_RS14185: hypothetical protein
- USA300HOU_RS14225: hypothetical protein
- USA300HOU_RS15930
- USA300HOU_RS14430: hypothetical protein
- USA300HOU_RS14435: hypothetical protein
- icaB (USA300HOU_RS14490): poly-beta-1,6-N-acetyl-D-glucosamine N-deacetylase [Carbohydrate transport and metabolism]
- USA300HOU_RS14790: IS6-like element IS257 family transposase [Replication, recombination and repair]
